Organism: Homo sapiens
Source: Probes & Drugs

Targets (5):
- HTR2C (5-hydroxytryptamine receptor 2C): biochemical pActivity 6.68
- ADRA2A (adrenoceptor alpha 2A): biochemical pActivity 4.94
- ADRA2C (adrenoceptor alpha 2C): biochemical pActivity 4.94
- HTR2A (5-hydroxytryptamine receptor 2A): biochemical pActivity 6.3
- ADRA2B (adrenoceptor alpha 2B): biochemical pActivity 4.94

Compound: PD182854
